Organism: Homo sapiens
Source: Harmonizome dataset GeneRIF Biological Term Annotations
Set type: biological term
Association: gene-biological term associations from literature-supported statements describing functions of genes
Measurement: association by literature curation

Genes (48):
- ADRA2B (adrenoceptor alpha 2B)
- AKAP5 (A-kinase anchoring protein 5)
- AMY1A (amylase alpha 1A)
- ANKK1 (ankyrin repeat and kinase domain containing 1)
- APP (amyloid beta precursor protein)
- BACE1 (beta-secretase 1)
- BAIAP2 (BAR/IMD domain containing adaptor protein 2)
- BDNF (brain derived neurotrophic factor)
- CACNA1C (calcium voltage-gated channel subunit alpha1 C)
- COMT (catechol-O-methyltransferase)
- CRHR1 (corticotropin releasing hormone receptor 1)
- CRHR2 (corticotropin releasing hormone receptor 2)
- CRP (C-reactive protein)
- DISC1 (DISC1 scaffold protein)
- DRD2 (dopamine receptor D2)
- DRD4 (dopamine receptor D4)
- DTNBP1 (dystrobrevin binding protein 1)
- EDN1 (endothelin 1)
- FAAH (fatty acid amide hydrolase)
- FEV (FEV transcription factor, ETS family member)
- FKBP5 (FKBP prolyl isomerase 5)
- FMR1 (fragile X messenger ribonucleoprotein 1)
- FTO (FTO alpha-ketoglutarate dependent dioxygenase)
- HTR1A (5-hydroxytryptamine receptor 1A)
- HTR2C (5-hydroxytryptamine receptor 2C)
- IL10 (interleukin 10)
- IL18 (interleukin 18)
- IL6 (interleukin 6)
- KCNQ1 (potassium voltage-gated channel subfamily Q member 1)
- LEP (leptin)
- MAOA (monoamine oxidase A)
- NOS1 (nitric oxide synthase 1)
- NPSR1 (neuropeptide S receptor 1)
- NPY (neuropeptide Y)
- NR3C1 (nuclear receptor subfamily 3 group C member 1)
- NR3C2 (nuclear receptor subfamily 3 group C member 2)
- NTF3 (neurotrophin 3)
- NTRK2 (neurotrophic receptor tyrosine kinase 2)
- OXT (oxytocin/neurophysin I prepropeptide)
- OXTR (oxytocin receptor)
- PCLO (piccolo presynaptic cytomatrix protein)
- PDYN (prodynorphin)
- RYR2 (ryanodine receptor 2)
- SLC18A1 (solute carrier family 18 member A1)
- SLC6A4 (solute carrier family 6 member 4)
- TACR1 (tachykinin receptor 1)
- TOMM40 (translocase of outer mitochondrial membrane 40)
- TPH2 (tryptophan hydroxylase 2)

Gene set: emotional
